antidepressant type abuse
Homo sapiens, Harmonizome dataset GWASdb SNP-Disease Associations

A substance abuse that involves the recurring use of antidepressant drugs despite negative consequences. (Human Disease Ontology, DOID_11718)

Link: http://jjwanglab.org/gwasdb/gwasdb2/gwasdb2/go_trait/DOID:11718
Set type: disease
Association: gene-disease associations by manual GWAS curation
Measurement: genetic association by data aggregation from genome-wide association and other genetic association studies

Genes (41):
UST, WDFY4, AGBL1, SACM1L, RBFOX1, RGL1, CUX1, DMD, BPIFB6, MAGI2, SLC27A1, IL11, ZDHHC14, CDH8, NXPH1, DOCK2, SYCE1, RYR2, CACNA1S, HOMER1, KANK1, ADAMTS17, MTMR6, KIAA0040, CDHR3,
NFIB, SCAMP1, EPHX2, PLEKHG3, RAP1B, PTPRK, LHFPL2, NALF1, PREX2, ADAMTSL1, A2ML1, COL22A1, AUTS2, CGNL1, LAMA3, DPEP1
